Organism: Drosophila melanogaster
Source: FlyBase gene groups

Members (1):
- Srr (Serine racemase)

Gene group: Ammonia-lyases (AMMOLYA)
Identifier: FBgg0001280
Parent terms: subgroup of Carbon-nitrogen lyases (CNLYA)
